Organism: Homo sapiens
Source: Human Reference Atlas ASCT+B tables
Organ: allen brain
References: Bakken, Trygve E et al. 2021. “Comparative Cellular Analysis of Motor Cortex in Human, Marmoset and Mouse.” Nature 598 (7879): 111–19. https://doi.org/10.1038/s41586-021-03465-8.; https://doi.org/10.1038/s41586-021-03465-8

Gene markers (3):
ANKRD30B, LINC00299, LINC00343

Cell type: Exc L6 THEMIS LINC00343, allen brain
Located in: Primary motor cortex
